Decreased CSF homovanillic acid concentration
Homo sapiens, Human Phenotype Ontology gene annotations

Decreased concentration of homovanillic acid (HVA) in the cerebrospinal fluid. HVA is a metabolite of dopamine.

Identifier: HP:0003785
Parent terms: is a Abnormal CSF homovanillic acid concentration

Genes with this phenotype in their diseases (10):
- DDC (dopa decarboxylase): aromatic L-amino acid decarboxylase deficiency (OMIM:608643); Aromatic L-amino acid decarboxylase deficiency (ORPHA:35708, very frequent)
- GCH1 (GTP cyclohydrolase 1): Autosomal dominant dopa-responsive dystonia (ORPHA:98808, frequent)
- IMPDH2 (inosine monophosphate dehydrogenase 2): Autosomal dominant dopa-responsive dystonia (ORPHA:98808, frequent)
- NGLY1 (N-glycanase 1): Alacrimia-choreoathetosis-liver dysfunction syndrome (ORPHA:404454, frequent)
- NR4A2 (nuclear receptor subfamily 4 group A member 2): Autosomal dominant dopa-responsive dystonia (ORPHA:98808, frequent); intellectual developmental disorder with language impairment and early-onset DOPA-responsive dystonia-parkinsonism (OMIM:619911, 1/1)
- PNPO (pyridoxamine 5'-phosphate oxidase): Pyridoxamine-5-phosphate deficiency-developmental and epileptic encephalopathy (ORPHA:79096, frequent); pyridoxal phosphate-responsive seizures (OMIM:610090)
- PTS (6-pyruvoyltetrahydropterin synthase): BH4-deficient hyperphenylalaninemia A (OMIM:261640, 1/2)
- SGCE (sarcoglycan epsilon): myoclonic dystonia 11 (OMIM:159900, 1/4)
- TH (tyrosine hydroxylase): TH-deficient dopa-responsive dystonia (OMIM:605407); Autosomal recessive dopa-responsive dystonia (ORPHA:101150, frequent)
- TSPOAP1 (TSPO associated protein 1): Autosomal recessive dopa-responsive dystonia (ORPHA:101150, frequent)
